# integrin alpha11-beta1 complex

Organism: Xenopus tropicalis
Source: Gene Ontology annotations
Aspect: cellular component
Evidence codes: IBA biological aspect of ancestor

An integrin complex that comprises one alpha11 subunit and one beta1 subunit.

Genes annotated directly (1):
- itga11 (integrin subunit alpha 11): part of, IBA

Identifier: GO:0034681
Synonyms: alpha11-beta1 integrin complex
Parent terms: is a integrin complex
